microRNA set: Nr6a1
Species: Mus musculus
Database: miEAA, TransmiR Transcription factors precursor

microRNAs (1):
mmu-mir-302a
